# fatty acid beta-oxidation using acyl-CoA dehydrogenase

Organism: Bos taurus
Source: Gene Ontology annotations
Aspect: biological process
Evidence codes: IBA biological aspect of ancestor; IEA electronic annotation; ISS sequence or structural similarity

A fatty acid beta-oxidation pathway in which the initial step of each oxidation cycle, which converts an acyl-CoA to a trans-2-enoyl-CoA, is catalyzed by acyl-CoA dehydrogenase; the electrons removed by oxidation pass through the respiratory chain to oxygen and leave H2O as the product. Fatty acid beta-oxidation begins with the addition of coenzyme A to a fatty acid, and ends when only two or three carbons remain (as acetyl-CoA or propionyl-CoA respectively).

Genes annotated directly (8):
- ACAD10 (acyl-CoA dehydrogenase family member 10): involved in, IBA
- ACADM (acyl-CoA dehydrogenase medium chain): involved in, ISS; IBA; IEA
- ACADS (acyl-CoA dehydrogenase short chain): involved in, IEA; IBA
- ACADVL (acyl-CoA dehydrogenase very long chain): involved in, IEA; ISS
- ETFA (electron transfer flavoprotein subunit alpha): involved in, ISS; IBA
- ETFB (electron transfer flavoprotein subunit beta): involved in, ISS; IBA; IEA
- GCDH (glutaryl-CoA dehydrogenase): involved in, IEA; ISS; IBA
- LOC511425 (acyl-CoA dehydrogenase family, member 10): involved in, IBA

Identifier: GO:0033539
Parent terms: is a fatty acid beta-oxidation
